# Myocarditis

Organism: Homo sapiens
Source: Harmonizome dataset CTD Gene-Disease Associations
Set type: disease
Association: gene-disease associations by manual literature curation
Measurement: association by literature curation

An extrinsic cardiomyopathy that is characterized as an inflammation of the heart muscle. (Human Disease Ontology, DOID_820)

Genes (1001):
TNF, SLC22A5, SLC22A4, SLC22A3, CRP, CAT, IL1B, CASP3, NOS2, IL6, FOS, BCL2, BAX, CYP3A4, NR3C1, EDN1, VEGFA, JUN, GSTP1, MAPK3, TGFB1, MAPK1, KCNH2, IFNG, IL10,
ABCB1, BDNF, RELA, AKT1, F3, EGR1, FAS, SOD2, TP53, HMOX1, IL2, CYP2D6, MPO, PTGS2, AGT, ABCG2, GSTM1, S100A9, HMGCS1, GADD45A, G6PD, ABCC3, NFKB1, ATF3, MMP9,
GJA1, PLA2G4A, CYP1A1, ALB, DDIT3, COL1A1, CCL2, ABCC2, CREB1, ALDH1A1, DUSP1, NPPB, TH, SLC22A2, GSK3B, GSR, TGFB2, IL1A, CYP1A2, CASP9, PRL, GCLM, IGF1, IL5, MAPK14,
MYC, BCL2L1, CLU, CXCL8, SOD1, ATP2A2, CYP2C9, INS, MMP2, HSD11B2, ADRB1, TAC1, HIF1A, MAPK8, ASNS, CTNNB1, TIMP1, CCND1, CASP7, CCL3, MAP2K1, TAGLN, GNAS, UGT1A1, NPPA,
NOS3, EGFR, FASLG, IL4, ICAM1, GPX1, ACHE, BNIP3, ODC1, SERPINE1, EPO, TNFSF10, REN, CYP1B1, SCD, POR, SPP1, CREM, COMT, MAPK9, NQO1, NOX4, PPARG, GSK3A, CDKN1B,
NFKBIA, CCN2, IL12B, HSPA5, FN1, JUNB, SLC2A3, GAPDH, ID2, RYR2, ABCC1, CDKN1A, CEBPB, IGF1R, NFE2L2, POMC, APP, CALR, CP, WIPI1, PKM, S100A8, GFAP, PARP1, HSPA1A,
HSPB1, CYBB, NR4A1, ADRB2, HSPD1, FKBP1B, TNNI3, CYP3A5, ERP29, THY1, CKB, CCND3, GAD1, TSC22D3, SLC2A4, NR1I2, CSF2, MAOA, HSP90B1, UGT2B17, EIF2AK3, SGK1, TOP2A, ENO1, TLR4,
CCND2, IL12A, CYCS, CTSB, XDH, VIM, COL18A1, FGF2, FKBP5, PCNA, SLC22A6, CD44, NBN, PPARGC1A, LOX, GRIA1, UCP1, AIFM1, ALDH2, SLC22A7, FOSL2, CASP1, GSTA1, RGS2, LDHB,
LHB, ABCC4, PENK, STMN1, GSTO1, NOS1, ACTA2, HTR2C, THBS1, BID, CDKN2C, IGFBP3, DCN, GAP43, GRIA2, CCNG1, MYH7, NR1I3, TERF1, MAP2K2, SLC7A11, ANGPT1, HPRT1, HMGCR, CFLAR,
CRH, VCAM1, FSHB, IGFBP2, S100A4, PPP1R15A, GPX3, GSN, HSPA1B, FOXO1, EIF4EBP1, ATF2, SLC12A3, PTEN, CYP2C19, UBA52, NUPR1, STAT1, REL, SERPINI1, THRA, GRINA, CASP8, CDKN1C, STAT3,
HRAS, BTG2, MAPT, GRIN2B, HMGB1, ACTA1, CPT1A, ATM, FOSB, CAV1, TYMP, ST13, DDIT4, FOXO3, UCP2, MMP3, AVP, RGS4, RPS6KB1, FOSL1, ERBB4, CDK4, G6PC1, CDH1, BIRC5,
ETFB, EDNRA, GAL, JUND, PRKCD, PFKFB3, NTS, SERINC3, CDK5, HBEGF, ARC, HSPA9, NTF3, ADRB3, AKT2, ARG1, GRIN1, PTGS1, PRKCE, CASP6, CDC25A, SUV39H1, GDNF, PPP1R1B, GOT2,
CYP2B6, CYP2E1, GPX2, NR1D1, GATA3, ANXA2, RHOA, PTK2, CAMK4, ABCA1, INHBE, RAC1, ZBTB16, EPHX1, KCNAB1, TNFRSF1A, CALCA, PRKCA, CD38, RB1, TLR2, BCL2L11, JAK1, MAP3K5, SNAP25,
ANGPTL4, DCLK1, DEPP1, TPI1, MFN2, GRIK2, HSPA8, MMP1, EPHA4, DFFA, COL3A1, CD36, ATP1A1, GCLC, EDNRB, NPY, CHEK2, IL1RN, PTCH1, CAMK2B, TSC2, IL18, H2AX, DRD1, ADD3,
TSHB, CCL5, BECN1, KLF4, STAT6, HMGB2, MVP, DBH, PPP2CA, GDPD3, RELN, HOMER1, TFPI, CXCR4, TFRC, XBP1, IFRD1, GABRB3, APOD, ARRDC3, SREBF1, TRIB3, SREBF2, SLC22A1, ATF4,
CDH2, GOT1, ACTB, INSR, MBP, TF, PRKCI, CRHBP, TK1, ACE, TIMP2, DNAJC3, AQP3, NR4A2, PGD, SLC22A8, KCNA5, PPARA, SQSTM1, PPP3CA, MTHFD2, SLC27A2, CYP2C8, HSP90AA1, NFKBIZ,
TNFRSF10B, PER1, E2F8, RBL2, ATP5F1D, SLC22A9, CACNA1A, GFRA2, PIR, DMD, TJP1, NR0B2, GBP1, CTSK, EIF5, GATA4, CES2, RIOK3, FCGR1A, TFAP2A, CEBPA, FBXO32, ANXA4, RAF1, BCL6,
LMNB1, PRKCZ, GABRA1, HERPUD1, MAOB, HK2, KLF5, MTOR, TIMP3, RXRG, SPHK1, CA2, BIRC3, HPN, ITGB1, EIF4E, ABCC5, GINS1, GSTM2, CYBA, APEX1, ABL1, DKK1, PTK2B, TERT,
PLN, SLC2A1, PRKACB, SORL1, GH1, TXN, SLC6A3, CDKN2A, CAMK2A, GFRA1, IRF9, DCAF8, METRN, RRM2, DNMT1, IRS1, PDCD4, UCHL1, KRT8, SRXN1, PGR, SAA3P, SLC4A4, FOXA1, DNAJB4,
NR3C2, PLAT, ATP5F1B, RPS6KA1, PRMT1, ACO2, CCL22, DDC, MAP1B, ME1, UNG, CCNG2, ARRB2, KLF9, MPRIP, BCHE, SELE, CXCL1, SERPINA3, BARD1, NCF1, TMEM97, FADS2, CRYAB, CXCL2,
RGS8, ROCK1, NOX1, MMP13, ACTG2, HDAC1, HNF4A, XIAP, BHLHE40, SLC1A2, PC, ERBB2, E2F1, TROAP, IL2RA, ATP1B2, APOA4, SPRY1, RSAD2, UBE2T, GNAI2, BDKRB1, ALDOA, HGF, STAR,
CHEK1, ASAH1, B2M, CITED2, NRP1, PRDX6, LMNA, PPFIBP1, NDUFS5, GRB7, ITGA2, MFGE8, RND1, FASN, GIMAP5, EIF2S1, BCL3, RFC3, GPX4, HTR1D, NPAS2, TBX21, GNAT1, PGK1, ECE1,
AK4, PARK7, CXCL10, INHBA, FMO1, AKR1C3, ACACB, S100A11, ECHS1, CTNNBIP1, NRG1, HSD3B1, CCNE1, ALAS1, KLHL24, COL1A2, PDIA3, PPP1R1A, CTSL, SOD3, BMP4, TPM1, AGTR1, ECI1, ESR1,
PARD3, TAX1BP3, UCK2, NAT2, CCNA2, EGR3, SDC2, LPIN1, EGR2, ADORA1, DDR2, F2, GADD45G, CCL7, SLC6A2, CKM, TYMS, SLC12A1, DRD2, LYPD6, TXNRD1, NES, CREBBP, ATP5F1A, LHCGR,
LCAT, FOXP3, CHGA, PIK3R1, KPNA2, CCL20, CASP2, KDR, ACVR1B, ADRA2C, ILF3, MYCN, MARCKSL1, AR, PDGFB, F10, CCNF, SESN1, CD74, LDLR, BSCL2, DACT1, KCNJ11, CDK5R1, CLIP1,
TNFAIP3, PTPMT1, GLUL, CHRNA4, PTGDS, ADCY5, DPYSL3, PPP1CB, RAD51, DES, UGCG, WEE1, CFB, S100A10, RARA, BBC3, LRRN1, RAC3, NGFR, FADS1, PECAM1, ADM, RAPGEF4, TCF7L2, MKI67,
IFNB1, CDK1, UGDH, HSD17B2, AK3, MME, CD4, SYK, CAPN2, ACACA, APOB, ADRA2A, IGFBP4, TPM3, ATF6, PLCG1, DNMT3B, H6PD, AGRN, HSPB6, PPP2CB, DUSP8, DSC2, NASP, GPNMB,
HSPA2, ID1, APOA1, BHMT, PTMS, BAD, CASP10, RPL23, TEX261, CCN1, IL17A, IRS2, COL4A1, CSF3, DCT, SLC5A3, NEDD4, SESN2, CCNB2, CMC2, MGST1, EEF1A1, GJB1, JAG1, HADH,
STAT5B, PIK3R3, HIGD1A, DLAT, CCNL1, MFAP5, BUB1, MCM4, ERN1, NCF2, CSF1, INSIG1, PSAT1, PRKAA1, PTP4A1, AMFR, EYA2, RAMP2, SPON1, NME2, PDPK1, KCNQ5, FST, FABP3, CDH13,
BUB1B, ZBTB20, EIF4A2, F8, FADD, MGLL, KY, SH3GL3, NANOS1, PHYH, PRKACA, ADIPOQ, PIGA, RAMP1, LY6E, VLDLR, PLK1, NPHS1, CSRP3, RAB31, CHN1, HSF1, GHR, CHKA, JUP,
IER5, ANGPT2, IFIT2, DIABLO, KRAS, KIFC1, SLC7A2, ANKRD1, MELK, GAD2, BACH1, PA2G4, TUBA4A, SOX17, SP1, GSTM3, LEPR, NTN4, ECHDC3, EFNB3, NEFH, HSD3B2, SLC6A4, NTRK2, PDE4B,
TRAF2, NQO2, HES1, ELOVL6, ERCC1, G0S2, HBB, CCKBR, ARPC4, NR2F1, MAP1A, FANCL, TM6SF1, EPHA7, MTFR1, ARPP21, TNFRSF1B, PMAIP1, CD14, PSMB3, MGP, GUCY1B1, LMCD1, FBLN1, NINJ1,
SRM, PIK3CD, DNAJB9, KCNA1, PITPNA, EZH1, FBXO5, PRKN, RNF103, CYP17A1, UBE2C, CTSD, MCAM, BAG1, MCM6, EGF, GRIN2A, DIO2, PDSS1, TMBIM1, DAPK2, RPRM, LPAR1, CPE, ELN,
CIDEA, EFNB2, NDC80, CCL11, HSPE1, EEF2, MAP1LC3B, HSP90AB1, GEM, TGM1, CBR1, ACADL, CSNK2A1, POSTN, SFTPB, PPP5C, DGKA, UQCR11, PLEKHO1, AUTS2, AURKB, GAMT, HTATIP2, BMAL1, SLC6A6,
IL3, SLC25A4, DUSP10, HTRA1, F2R, FGFR1, CRISP1, CCNE2, CASP4, IL13, PLAU, FNDC4, LIPE, CD47, ATP5ME, GRIK5, NDUFV1, SLC14A2, EIF4G3, RFTN1, CDK2, GRIA3, NR2F2, NUCLEOLIN, RUNX1,
SLC1A4, ALPP, ALAD, MTCH2, IFI35, THNSL2, HSPA1L, PPP1R12A, ADAMTS4, ALDH3A2, YBX1, ALDH1A3, MYBL2, MLLT3, FDFT1, SHBG, RTN4, ARHGDIA, COL6A3, RASD1, RBL1, MT1A, SQLE, SLC2A2, GPR20,
EPYC, BCAP31, PAIP1, SCG2, PCP4, CTNND2, MMP16, GRM2, PRDX2, SLC3A2, ABAT, PHLDA2, MAP3K8, COX4I1, IGFBP5, YWHAE, DBP, BIK, CENPA, SPARC, APBB2, KNL1, MAP3K4, NPTX2, COL15A1,
CLDN11, LHX2, ADD1, PYGL, CYP3A7, SELP, GRK2, CISH, GRK6, ETS2, DUT, MYH6, VCAN, AKR1B10, LGALS3, COX15, CDK6, RGS6, P2RX2, TUBA8, NDUFS3, SLC25A6, SYT3, ACBD7, FEN1,
VCL, NDRG2, CEBPD, SRC, EFHD2, RPA3, SEC31A, PRDM2, PDLIM5, CHRNE, MYOG, AKAP12, HELLS, TGIF1, TGFBR2, MAFF, HSPH1, TAP1, ZWINT, ETS1, CLDN4, RPSA, MCM7, LDHA, CD40,
STBD1, PPP1R2, SCN1A, TJP3, RAI14, NGF, MNDA, ZNF394, CASTOR1, NREP, SLC29A1, GEN1, LBP, FOLR1, ARHGAP9, PRKCB, FOXM1, ISG15, MAF, PRKAR2A, ADCY6, SLC25A30, HTR1A, CYP2J2, DEK,
TNFRSF11B

Link: http://ctdbase.org/detail.go?type=disease&acc=MESH:D009205
